General transcription by RNA polymerase I
Rattus norvegicus, PANTHER Pathway, Enrichment Map gene sets

Identifier: P00022
Note: members projected from human orthologs

Genes (13):
- Cavin1 (caveolae associated protein 1)
- Polr1b (RNA polymerase I subunit B)
- Psmc3ip (PSMC3 interacting protein)
- Rrn3 (RNA polymerase I transcription factor RRN3)
- Taf1a (TATA-box binding protein associated factor, RNA polymerase I subunit A)
- Taf1b (TATA-box binding protein associated factor, RNA polymerase I subunit B)
- Taf1c (TATA-box binding protein associated factor, RNA polymerase 1 subunit C)
- Taf8 (TATA-box binding protein associated factor 8)
- Tbp (TATA box binding protein)
- Tbpl1 (TATA-box binding protein like 1)
- Tbpl2 (TATA box binding protein-like 2)
- Ttf1 (transcription termination factor 1)
- Ubtf (upstream binding transcription factor)
